Structure: ABarpppaa
Species: Caenorhabditis elegans
Database: WormBase anatomy annotations
Description: embryonic cell
Identifier: WBbt:0006041
Parent terms: is a embryonic cell

Genes expressed here (5):
- nhr-2 (Nuclear hormone receptor family member nhr-2): uncertain, WBPaper00002779
- hcp-3 (Histone H3-like centromeric protein hcp-3): uncertain, WBPaper00005281
- elt-6 (Transcription factor elt-6): WBPaper00040986; WBPaper00004833
- hlh-2 (Helix-loop-helix protein hlh-2): WBPaper00002826
- egl-18 (Putative transcription factor egl-18): WBPaper00004833

Genes expressed here: WBPaper00040986 (30):
glp-1, madf-10, cdc-5L, eef-1A.1, swsn-7, myrf-2, lin-26, pbrm-1, saeg-2, nhr-25, egl-27, sma-9, dpl-1, R144.3, F16B12.6, nhr-49, tbx-8, fkh-4, nhr-171, ceh-43, nfyb-1, dhhc-10, nhr-23, T22C8.3, sup-37,
pros-1, C25D7.10, C50F7.5, rbm-26, ceh-21
